Waardenburg syndrome type 3
Homo sapiens, Alliance of Genome Resources disease annotations

A Waardenburg syndrome characterized by upper limb anomalies, congenital hearing loss, dystopia canthorum and pigmentation anomalies of eyes, hair, and skin that has material basis in heterozygous or homozygous mutation in the PAX3 gene on chromosome 2q36.

Identifier: DOID:0110949
Synonyms: Klein Waardenburg syndrome; Waardenburg syndrome, type III; Waardenburg syndrome with upper limb anomalies; WS3
Parent terms: is a Waardenburg syndrome
Evidence codes: IAGP association of genotype and phenotype; IEA electronic annotation

Associated genes (1):
- PAX3 (paired box 3): implicated via orthology, IEA based on Pax3 (Mmu) | implicated, IAGP
